Organism: Homo sapiens
Source: miEAA, miRPathDB Reactome mature

microRNAs (17):
hsa-miR-224-5p hsa-miR-584-5p hsa-miR-564 hsa-miR-582-5p hsa-miR-34a-5p hsa-miR-9-3p hsa-miR-106a-5p hsa-miR-494-3p hsa-miR-6076 hsa-miR-143-3p hsa-miR-6797-3p hsa-miR-555 hsa-miR-4643 hsa-miR-215-5p hsa-miR-216b-5p hsa-miR-2861 hsa-miR-550a-3p

microRNA set: Cytochrome c-mediated apoptotic response
